microRNA set: AGUUCAG
Species: Homo sapiens
Database: miEAA, miRBase Seed family mature

microRNAs (1):
- hsa-miR-5000-5p
